WAY-632683
Homo sapiens, Probes & Drugs

Targets (5):
- KMT2A (lysine methyltransferase 2A): biochemical pActivity 5.05
- MEN1 (menin 1): biochemical pActivity 5.05
- MAPT (microtubule associated protein tau): biochemical pActivity 4.45
- KDM4E (lysine demethylase 4E): biochemical pActivity 4.6
- FFP: biochemical pActivity 5.15
